CLOVES syndrome
Rattus norvegicus, Rat Genome Database disease ontology annotations

A syndrome that is characterized by congenital lipomatous overgrowth, progressive, complex and mixed truncal vascular malformation, and epidermal nevi that has material basis in somatic mosaicism for postzygotic activating mutations in the PIK3CA gene on chromosome 3q26.

Identifier: DOID:0080351
Synonyms: Clove Syndrome; congenital lipomatous overgrowth, vascular malformations, and epidermal nevi; Congenital Lipomatous Overgrowth, Vascular Malformations, Epidermal Nevi, and Skeletal-Spinal Abnormalities
Parent terms: is a syndrome; is a lipoma; is a Nevus; is a Vascular Malformations; is a Musculoskeletal Abnormalities
Evidence codes: ISO sequence orthology; ISS sequence or structural similarity

Genes annotated directly (3):
- Gna11 (G protein subunit alpha 11): ISO from ClinVar PMID:25741868
- Pik3ca (phosphatidylinositol-4,5-bisphosphate 3-kinase, catalytic subunit alpha): ISO from CTD; ISO from OMIM; ISO from ClinVar PMID:15016963; 2 more
- Pik3r1 (phosphoinositide-3-kinase regulatory subunit 1): ISO from ClinVar
